Organism: Mus musculus
Source: Mouse Genome Informatics, Mammalian Phenotype annotations of single-gene genotypes

Genes whose perturbation gives this phenotype (8):
- Ankrd6 (ankyrin repeat domain 6): Ankrd6<tm1Pche>/Ankrd6<tm1Pche> PMID:25218921
- Gfi1 (growth factor independent 1 transcription repressor): Gfi1<tm1Sho>/Gfi1<tm1Sho> PMID:12441305
- Stk32a (serine/threonine kinase 32A): Stk32a<em1Mdea>/Stk32a<em1Mdea> PMID:37144879
- Srrm4 (serine/arginine repetitive matrix 4): Srrm4<bv>/Srrm4<bv> PMID:3986619
- Cacng2 (calcium channel, voltage-dependent, gamma subunit 2): Cacng2<stg>/Cacng2<stg> PMID:15283975
- Vangl2 (VANGL planar cell polarity 2): Vangl2<Lp>/Vangl2<tm1.2Mdea> PMID:22363783; Vangl2<tm1.2Mdea>/Vangl2<tm1.2Mdea> PMID:22363783
- Emx2 (empty spiracles homeobox 2): Emx2<tm2(cre)Sia>/Emx2<tm2(cre)Sia> PMID:37144879
- Pou4f3 (POU domain, class 4, transcription factor 3): Pou4f3<tm1.1(HBEGF)Jsto>/Pou4f3<+> PMID:23100430

Further genes annotated to more specific terms (40):
- Ap1g1 (adaptor protein complex AP-1, gamma 1 subunit)
- Atf2 (activating transcription factor 2)
- Atoh1 (atonal bHLH transcription factor 1)
- Atp2b2 (ATPase, Ca++ transporting, plasma membrane 2)
- Bdnf (brain derived neurotrophic factor)
- Bmp4 (bone morphogenetic protein 4)
- Cdh23 (cadherin related 23 (otocadherin))
- Cib2 (calcium and integrin binding family member 2)
- Cib3 (calcium and integrin binding family member 3)
- Clic5 (chloride intracellular channel 5)
- Espn (espin)
- Eya1 (EYA transcriptional coactivator and phosphatase 1)
- Fgf10 (fibroblast growth factor 10)
- Grxcr1 (glutaredoxin, cysteine rich 1)
- Hes1 (hes family bHLH transcription factor 1)
- Hes5 (hes family bHLH transcription factor 5)
- Hmx2 (H6 homeobox 2)
- Hmx3 (H6 homeobox 3)
- Itga8 (integrin alpha 8)
- Kcne1 (potassium voltage-gated channel, Isk-related subfamily, member 1)
- Kcnj10 (potassium inwardly-rectifying channel, subfamily J, member 10)
- Kcnq1 (potassium voltage-gated channel, subfamily Q, member 1)
- Kit (Kit proto-oncogene receptor tyrosine kinase)
- Lama2 (laminin, alpha 2)
- Mir96 (microRNA 96)
- mix
- Myo3b (myosin IIIB)
- Myo6 (myosin VI)
- Myo7a (myosin VIIA)
- Ntrk2 (neurotrophic tyrosine kinase, receptor, type 2)
- Otog (otogelin)
- Pcdh15 (protocadherin 15)
- Ptprq (protein tyrosine phosphatase receptor type Q)
- Slc26a4 (solute carrier family 26, member 4)
- Sox2 (SRY (sex determining region Y)-box 2)
- Tmprss3 (transmembrane protease, serine 3)
- Ush1c (USH1 protein network component harmonin)
- Ush1g (USH1 protein network component sans)
- Wfs1 (wolframin ER transmembrane glycoprotein)
- Whrn (whirlin)

Phenotype: abnormal vestibular hair cell morphology
any structural anomaly of the mechanoreceptor cells in the sensory epithelium of the maculae and cristae of the membranous labyrinth of the internal ear; afferent and efferent nerve fibers of the vestibular nerve end synaptically on them; from the apical end of each cell a bundle of stereocilia and a kinocilium extend into the statoconial membrane of the maculae and the cupula of the cristae
Identifier: MP:0002623
Synonyms: abnormal vestibular hair cells morphology
Parent terms: is a abnormal inner ear vestibule morphology; is a abnormal hair cell morphology
Child terms with annotated genes: vestibular hair cell degeneration (16); abnormal vestibular hair cell number (18); abnormal type I vestibular cell (4); abnormal vestibular hair cell stereociliary bundle morphology (22); abnormal vestibular hair cell development (1); abnormal vestibular hair cell kinocilium morphology (2)
